Organism: Rattus norvegicus
Source: Rat Genome Database disease ontology annotations
Evidence codes: ISO sequence orthology

Genes annotated directly (3):
- Ung (uracil-DNA glycosylase): ISO PMID:12958596
- Igkc (Immunoglobulin kappa constant region): ISO from CTD PMID:3931219
- Cd40lg (CD40 ligand): ISO PMID:7678782

Further genes annotated to more specific terms (25):
- Ahi1 (Abelson helper integration site 1)
- Aicda (activation-induced cytidine deaminase)
- Cd19 (CD19 molecule)
- Cd40 (CD40 molecule)
- Cd79a (CD79a molecule)
- Clec16a (C-type lectin domain containing 16A)
- Ctla4 (cytotoxic T-lymphocyte-associated protein 4)
- Dock8 (dedicator of cytokinesis 8)
- Icos (inducible T-cell co-stimulator)
- Ifih1 (interferon induced with helicase C domain 1)
- Ifng (interferon gamma)
- Ikbkg (inhibitor of nuclear factor kappa B kinase regulatory subunit gamma)
- Il6r (interleukin 6 receptor)
- Il6st (interleukin 6 cytokine family signal transducer)
- Lrba (LPS responsive beige-like anchor protein)
- Mvk (mevalonate kinase)
- Nfkb1 (nuclear factor kappa B subunit 1)
- Pvt1 (Pvt1 oncogene)
- RT1-Bb (RT1 class II, locus Bb)
- Stat3 (signal transducer and activator of transcription 3)
- Stat6 (signal transducer and activator of transcription 6)
- Tert (telomerase reverse transcriptase)
- Tnfrsf13b (TNF receptor superfamily member 13B)
- Tyk2 (tyrosine kinase 2)
- Zfp341 (zinc finger protein 341)

Disease: dysgammaglobulinemia
A selective immunoglobulin deficiency disease that is caused by a reduction in some types of gamma globulins.
Identifier: DOID:11702
Synonyms: dysgammaglobulinemias
Parent terms: is a selective immunoglobulin deficiency disease; is a blood protein disease
Child terms with annotated genes: immunoglobulin alpha deficiency (9); selective IgA deficiency disease (1); selective IgG deficiency disease (5); hyperimmunoglobulin syndrome (14)
